Organism: Mus musculus
Source: Gene Ontology annotations
Aspect: biological process
Evidence codes: IEA electronic annotation; IGI genetic interaction; IMP mutant phenotype

Genes annotated directly (10):
- Wnt3 (WNT family member 3): involved in, IEA
- Jak2 (Janus kinase 2): acts upstream of or within, IMP (results in development of mammary gland epithelium) PMID:12040017
- Msx1 (msh homeobox 1): acts upstream of or within, IGI with Msx2 PMID:10742104 | involved in, IEA
- Orai1 (ORAI calcium release-activated calcium modulator 1): acts upstream of or within, IMP PMID:23840669
- Wnt4 (WNT family member 4): involved in, IEA
- Atp2c2 (ATPase, Ca++ transporting, type 2C, member 2): acts upstream of or within, IMP PMID:23840669
- Prlr (prolactin receptor): acts upstream of or within, IMP (results in development of mammary gland epithelium) PMID:12040017
- Msx2 (msh homeobox 2): acts upstream of or within, IGI with Msx1 PMID:10742104 | involved in, IEA
- Wnt2 (WNT family member 2): involved in, IEA
- Stat5a (signal transducer and activator of transcription 5A): acts upstream of or within, IGI with Stat5b (results in development of mammary gland epithelium) PMID:12040017; IMP (results in development of mammary gland epithelium) PMID:12040017

Further genes annotated to more specific terms (59):
Ahr Ar Areg Btrc Ccl11 Ccnd1 Cebpb Chuk Csf1 Csmd1 Ddr1 Elf5 Epha2 Erbb4 Esr1 Etv4 Fgf10 Fgf2 Fgfr2 Foxb1 Foxf1 Gli2 Hif1a Hoxa5 Id2
Irf6 Kdm5b Lats1 Lbh Lrp5 Lrp6 Mapk1 Med1 Mst1 Ncoa3 Nr3c1 Ntn1 Perp Pgr Phb2 Pml Ptch1 Pthlh Robo1 Scrib Slc12a2 Slit2 Smo Sostdc1 Src
Stat6 Tbx3 Tfap2c Tgfb1 Tnfsf11 Vdr Wnt5a Zfas1 Zfp703

GO term: mammary gland epithelium development
The process whose specific outcome is the progression of the mammary gland epithelium over time, from its formation to the mature structure. The mammary gland is a large compound sebaceous gland that in female mammals is modified to secrete milk.
Identifier: GO:0061180
Synonyms: breast epithelium development
Parent terms: is a epithelium development; part of mammary gland development
Child terms with annotated genes: mammary gland epithelial cell proliferation (14); mammary gland duct morphogenesis (41); mammary gland epithelial cell differentiation (17)
